proton-dependent oligopeptide secondary active transmembrane transporter activity
Mus musculus, Gene Ontology annotations

Enables the transfer of a oligopeptide from one side of a membrane to the other, up its concentration gradient. The transporter binds the solute and undergoes a series of conformational changes. Transport works equally well in either direction and is driven by proton movement.

Identifier: GO:0005427
Synonyms: proton-dependent oligopeptide transporter activity
Parent terms: is a secondary active transmembrane transporter activity
Aspect: molecular function
Evidence codes: IDA direct assay

Genes annotated directly (2):
- Slc15a1 (solute carrier family 15 (oligopeptide transporter), member 1): enables, IDA PMID:11004485
- Cdh17 (cadherin 17): enables, IDA PMID:8153632
